microRNA set: RP11-112J3.16
Species: Homo sapiens
Database: miEAA, NPInter mature

microRNAs (1):
- hsa-miR-106a-3p
